# COV644

Organism: Homo sapiens
Source: Enrichr library DepMap WG CRISPR Screens Broad CellLines 2019
Set type: genes whose CRISPR knockout reduces the fitness of a cancer cell line
Resource: https://depmap.org/

Genes (259):
AAAS, ABCG1, ABT1, ACLY, ACOT12, ACSL3, ADCY3, ADSS2, ALDH18A1, ANKRD33B, ANKS6, AP1G1, ARHGAP45, ARHGEF7, ARID2, ARID3A, ARMC6, ASF1B, ASNS, ATIC, ATP23, ATP5F1A, ATP6V0D1, BBS9, BORCS8,
BPTF, BRIP1, BTF3, C16orf86, C8orf33, CAB39, CAMLG, CAND1, CARM1, CCDC144A, CCDC78, CD27, CDH1, CDH5, CDRT15P3, CEP68, CHLSN, CHML, CHTOP, CLK2, COX11, COX18, COX19, COXFA4, CRK,
CRTC2, CS, CSDC2, CTAGE1, CTAGE9, CUL7, CWC25, CYB5R4, CYFIP1, DAZAP1, DDX19B, DDX39B, DET1, DIDO1, DNAH5, DNAJA1, DNM1, DPPA2, DPPA5, DROSHA, EAPP, ECT2L, EFR3A, EGFR, EGLN2,
EIF3J, ELOF1, EML2-AS1, EP300, FABP5, FAM219A, FANCF, FBXO11, FECH, FOS, FOXL2, FPGS, FTH1, GAB2, GABPB1, GCSH, GGT1, GLRX3, GOLGA6L10, GOLGA6L6, GOLGA8R, GPATCH1, GPR137, GTF2I, GTSE1,
H2BC15, H2BC18, H4C12, HCRTR1, HDAC7, IGSF3, IRS2, KCNJ4, KCTD10, KCTD5, KLF5, KLHL7, KNTC1, KRAS, KRT17, KRT18, KRTAP10-9, KRTAP5-9, LARP1, LARP4, LCN10, LENG1, LLPH, LST1, LTB4R2,
MAFK, MARCHF5, MARK2, MGAT1, MIGA2, MINDY2, MLX, MRM2, MSRB1, MTRFR, MYL6B, MYRF, MZF1, NAGLU, NDUFB3, NDUFB7, NDUFS1, NDUFS3, NDUFS8, NIPBL, NISCH, NMNAT1, NSMCE4A, NSRP1, NSUN4,
NT5C3B, NUP50, ODAD1, OGFR, OR4N2, OVOL2, PAICS, PALB2, PALM, PARD6B, PCNX3, PEX1, PHKG1, PI4KB, PIGS, PIP5K1A, PLEKHN1, POLG, POLQ, POLR1G, POTEI, PPIAL4D, PRKCZ, PRLR, PRR22,
PRSS50, PTAR1, PTMA, PTTG1, PXN, QRICH1, RAB10, RAB11A, RAB18, RAD1, RALA, RARRES2, RBM33, RBM5, RBX1, REXO2, RFC1, RFFL, RFWD3, RHBDF1, RHPN1, RNASEH2A, RND1, ROPN1L, RPIA,
RPL13A, RPRD2, RPUSD3, RTN3, S100A11, SEMA3F, SET, SGPP1, SLC16A5, SLC1A5, SLC35G6, SMAGP, SMUG1, SNRPA, SOS1, SPDYE1, SPTLC2, SPTSSA, SQLE, SRD5A3, SREK1, ST20, SUPT20H, SYT15, TADA1,
TADA2B, TAF12, TAF5L, TAF6L, TAMALIN, TBC1D28, TEPSIN, TIGD1, TIPRL, TLCD1, TMEM127, TMEM240, TMT1A, TRAF2, TRIP6, TSC22D2, TYMS, UBE2J2, UPF3A, USH1G, WASHC3, WBP1L, WDR83OS, WDR86, WDR88,
YAF2, YPEL1, YTHDF2, ZBTB7A, ZC3H11A, ZNF133, ZNF169, ZNF335, ZNF728
